regulation of cell migration
Canis lupus familiaris, Gene Ontology annotations

Any process that modulates the frequency, rate or extent of cell migration.

Identifier: GO:0030334
Parent terms: is a regulation of cell motility
Regulates: regulates cell migration
Child terms with annotated genes: regulation of leukocyte migration (118); regulation of endothelial cell migration (82); regulation of epithelial cell migration (31); regulation of fibroblast migration (14); regulation of smooth muscle cell migration (14); positive regulation of cell migration (311); negative regulation of cell migration (128); regulation of trophoblast cell migration (7); regulation of wound healing, spreading of epidermal cells (6); regulation of glial cell migration (6); regulation of substrate-dependent cell migration, cell attachment to substrate (1); regulation of cell chemotaxis to fibroblast growth factor (4); regulation of cardiac neural crest cell migration involved in outflow tract morphogenesis (3); regulation of mesenchymal stem cell migration (1); regulation of hematopoietic stem cell migration (2); regulation of metanephric mesenchymal cell migration (2); regulation of neuron migration (17)
Aspect: biological process
Further genes annotated only to more specific terms: 443
Evidence codes: IBA biological aspect of ancestor; IEA electronic annotation; ISS sequence or structural similarity

Genes annotated directly (2):
- RHOA (ras homolog family member A): involved in, ISS
- RAC1 (Rac family small GTPase 1): involved in, IBA; ISS

Genes annotated directly: involved in, IBA (16):
FGF17, FGF6, FGF8, FGF20, A0A8I3NHF3, FGF9, FGF19, FGF10, FGF5, FGF21, FGF16, FGF1, FGF4, FGF23, FGF22, FGF3

Genes annotated directly: involved in, IEA (35):
- A0A8I3PGZ8
- ADGRG3 (adhesion G protein-coupled receptor G3)
- AMOTL1 (angiomotin like 1)
- CAMSAP3 (calmodulin regulated spectrin associated protein family member 3)
- CRKL (CRK like proto-oncogene, adaptor protein)
- CXCR4 (C-X-C motif chemokine receptor 4)
- EPHA2 (EPH receptor A2)
- ERBB4 (erb-b2 receptor tyrosine kinase 4)
- FRMD5 (FERM domain containing 5)
- LAMA1 (laminin subunit alpha 1)
- LAMA2 (laminin subunit alpha 2)
- LAMA3 (laminin subunit alpha 3)
- LAMA4 (laminin subunit alpha 4)
- LDB1 (LIM domain binding 1)
- LMNA (lamin A/C)
- LOC102152706 (thymosin beta-4)
- MACF1 (microtubule actin crosslinking factor 1)
- MEAK7 (MTOR associated protein, eak-7 homolog)
- MET (MET proto-oncogene, receptor tyrosine kinase)
- MINK1 (misshapen like kinase 1)
- NEXN (nexilin F-actin binding protein)
- NOTCH1 (notch receptor 1)
- PLXNA3 (plexin A3)
- PLXNB2 (plexin B2)
- PLXNB3 (plexin B3)
- RCC2 (regulator of chromosome condensation 2)
- RHOB (ras homolog family member B)
- SRCIN1 (SRC kinase signaling inhibitor 1)
- SRGAP2 (SLIT-ROBO Rho GTPase activating protein 2)
- TBCCD1 (TBCC domain containing 1)
- TEK (TEK receptor tyrosine kinase)
- THY1 (Thy-1 cell surface antigen)
- TMIGD1 (transmembrane and immunoglobulin domain containing 1)
- TNN (tenascin N)
- TTBK2 (tau tubulin kinase 2)

Genes annotated directly: involved in, IBA; IEA (15):
- A0A8I3NPV8
- A0A8I3PHH1
- A0A8I3S4J1
- A0A8I3SBS7
- ABI3 (ABI family member 3)
- AMOT (angiomotin)
- AMOTL2 (angiomotin like 2)
- DOCK10 (dedicator of cytokinesis 10)
- PLXNA1 (plexin A1)
- PLXNA4 (plexin A4)
- PLXNB1 (plexin B1)
- PLXNC1 (plexin C1)
- PLXND1 (plexin D1)
- SST (somatostatin)
- TMSB10 (thymosin beta 10)
